GO term: RNA stem-loop binding
Species: Drosophila melanogaster
Database: Gene Ontology annotations
Description: Binding to a stem-loop in an RNA molecule. An RNA stem-loop is a secondary RNA structure consisting of a double-stranded RNA (dsRNA) stem and a terminal loop.
Identifier: GO:0035613
Synonyms: RNA hairpin binding; RNA hairpin loop binding
Parent terms: is a RNA binding
Child terms with annotated genes: snRNA stem-loop binding (1)
Aspect: molecular function
Evidence codes: IBA biological aspect of ancestor; IDA direct assay; IMP mutant phenotype

Genes annotated directly (3):
- roq (roquin): enables, IBA
- Sbp2 (SECIS-binding protein 2): enables, IDA PMID:19223320
- Slbp (Stem-loop binding protein): enables, IDA PMID:11157774; IMP PMID:15260483; IDA PMID:16492733

Further genes annotated to more specific terms (1):
snf
